# fat-soluble vitamin metabolic process

Organism: Homo sapiens
Source: Harmonizome dataset GO Biological Process Annotations 2023
Set type: biological process
Association: gene-biological process associations from curated gene annotations
Measurement: association by literature curation

The chemical reactions and pathways involving of any of a diverse group of vitamins that are soluble in organic solvents and relatively insoluble in water. (Gene Ontology, GO_0006775)

Genes (25):
- NQO1 (NAD(P)H quinone dehydrogenase 1)
- CYP4F2 (cytochrome P450 family 4 subfamily F member 2)
- CYP11A1 (cytochrome P450 family 11 subfamily A member 1)
- VKORC1L1 (vitamin K epoxide reductase complex subunit 1L1)
- CYP2R1 (cytochrome P450 family 2 subfamily R member 1)
- RLBP1 (retinaldehyde binding protein 1)
- CYP24A1 (cytochrome P450 family 24 subfamily A member 1)
- KDM5A (lysine demethylase 5A)
- VKORC1 (vitamin K epoxide reductase complex subunit 1)
- LRP2 (LDL receptor related protein 2)
- GGCX (gamma-glutamyl carboxylase)
- ALDH1A2 (aldehyde dehydrogenase 1 family member A2)
- LGMN (legumain)
- CYP1A1 (cytochrome P450 family 1 subfamily A member 1)
- CYP27B1 (cytochrome P450 family 27 subfamily B member 1)
- UBIAD1 (UbiA prenyltransferase domain containing 1)
- NPC1L1 (NPC1 like intracellular cholesterol transporter 1)
- CBR1 (carbonyl reductase 1)
- CYP4F12 (cytochrome P450 family 4 subfamily F member 12)
- RPE65 (retinoid isomerohydrolase RPE65)
- CYP3A4 (cytochrome P450 family 3 subfamily A member 4)
- PIAS4 (protein inhibitor of activated STAT 4)
- AIFM2 (AIF family member 2, ferroptosis suppressor)
- ARID4A (AT-rich interaction domain 4A)
- LRAT (lecithin retinol acyltransferase)

Link: http://amigo.geneontology.org/amigo/term/GO_0006775
